Organism: Mus musculus
Source: Alliance of Genome Resources curated wild-type expression
Aspect: anatomical structure

Genes expressed here (9):
- Wnt5b (WNT family member 5B): (TS28, RNA in situ)
- Srd5a2 (steroid 5 alpha-reductase 2): (TS28, RNA in situ)
- Lef1 (lymphoid enhancer binding factor 1): (TS28, RNA in situ)
- Dnmt1 (DNA methyltransferase 1): (TS28, RNA in situ)
- Wnt9a (WNT family member 9A): (TS28, RNA in situ)
- Rspo3 (R-spondin 3): (TS28, RNA in situ)
- Kdm1a (lysine (K)-specific demethylase 1A): (TS28, RNA in situ)
- Dnmt3a (DNA methyltransferase 3A): (TS28, RNA in situ)
- Wnt2b (wingless-type MMTV integration siteWNT): (TS28, RNA in situ)

Structure: rest of interstitium of anterior prostate
Identifier: EMAPA:29806
Parent terms: part of anterior prostatic interstitium
